Structure: submucosa of dorsal pelvic urethra of female
Species: Mus musculus
Database: Alliance of Genome Resources curated wild-type expression
Description: The submucosa of dorsal pelvic urethra of female (TS:25-TS:28) is the mesenchymal layer located below the muscularis mucosa of pelvic urethra, between the muscularis mucosa and muscle layer of pelvic urethra, comprised of mesenchymal/fibroblastic cells. Marked by Foxf1a mRNA at E17. Can be distinguished from the lamina propria of pelvic urethra as it does not express Snai1 mRNA at E17.
Identifier: EMAPA:32313
Parent terms: part of mesenchymal layer of dorsal pelvic urethra of female; part of submucosa of pelvic urethra of female
Aspect: anatomical structure

Genes expressed here (29):
- Adgre1 (adhesion G protein-coupled receptor E1): (TS25, RNA in situ) PMID:21905163; (TS25, RNA in situ)
- Ddr2 (discoidin domain receptor family, member 2): (TS25, RNA in situ) PMID:21905163; (TS25, RNA in situ)
- Dnmt1 (DNA methyltransferase 1): (TS26, RNA in situ)
- Dnmt3a (DNA methyltransferase 3A): (TS26, RNA in situ); (TS27, RNA in situ); 2 more
- Etv1 (ets variant 1): (TS25, RNA in situ); (TS25, RNA in situ) PMID:21905163
- Fgf9 (fibroblast growth factor 9): (TS25, RNA in situ) PMID:21905163; (TS25, RNA in situ)
- Foxf1 (forkhead box F1): (TS25, RNA in situ) PMID:21905163; (TS25, RNA in situ)
- Frzb (frizzled-related protein): (TS25, RNA in situ); (TS25, RNA in situ) PMID:21905163
- Fzd7 (frizzled class receptor 7): (TS25, RNA in situ)
- Gata2 (GATA binding protein 2): (TS25, RNA in situ); (TS25, RNA in situ) PMID:21905163
- Kdm1a (lysine (K)-specific demethylase 1A): (TS25, RNA in situ)
- Pelo (pelota mRNA surveillance and ribosome rescue factor): (TS25, RNA in situ); (TS25, RNA in situ) PMID:21905163
- Rnf187 (ring finger protein 187): (TS25, RNA in situ) PMID:21905163; (TS25, RNA in situ)
- Ror1 (receptor tyrosine kinase-like orphan receptor 1): (TS25, RNA in situ)
- Rspo2 (R-spondin 2): (TS25, RNA in situ)
- Rspo4 (R-spondin 4): (TS25, RNA in situ)
- Snai1 (snail family zinc finger 1): (TS25, RNA in situ)
- Snai2 (snail family zinc finger 2): (TS25, RNA in situ); (TS25, RNA in situ) PMID:21905163
- Srd5a2 (steroid 5 alpha-reductase 2): (TS25, RNA in situ) PMID:21905163; (TS25, RNA in situ)
- Twist1 (twist basic helix-loop-helix transcription factor 1): (TS25, RNA in situ) PMID:21905163
- Twist2 (twist basic helix-loop-helix transcription factor 2): (TS25, RNA in situ) PMID:21905163; (TS25, RNA in situ)
- Wnt11 (WNT family member 11): (TS25, RNA in situ)
- Wnt2 (WNT family member 2): (TS25, RNA in situ)
- Wnt2b (wingless-type MMTV integration siteWNT): (TS25, RNA in situ)
- Wnt3a (WNT family member 3A): (TS25, RNA in situ)
- Wnt5a (WNT family member 5A): (TS25, RNA in situ)
- Wnt5b (WNT family member 5B): (TS25, RNA in situ)
- Wnt9a (WNT family member 9A): (TS25, RNA in situ)
- Zeb2 (zinc finger E-box binding homeobox 2): (TS25, RNA in situ)
